Organism: Homo sapiens
Source: Enrichr library GO Biological Process 2026
Set type: genes annotated to a Gene Ontology biological process
Resource: http://www.geneontology.org/

Genes (14):
ACTC1, GSN, EMP2, PDPN, TNNC1, PIK3CA, EPDR1, LUZP1, KCNQ1, MYL11, CAMK2D, KCNE1, CCDC88C, PARVA

Set: Actin-mediated Cell Contraction (GO:0070252)
